Disease: maturity-onset diabetes of the young type 6
Species: Xenopus tropicalis
Database: Alliance of Genome Resources disease annotations
Description: A maturity-onset diabetes of the young that has material basis in heterozygous mutation in the NEUROD1 gene on chromosome 2q31.
Identifier: DOID:0111104
Synonyms: maturity-onset diabetes of the young, type VI; MODY6; MODY, type 6
Parent terms: is a maturity-onset diabetes of the young
Evidence codes: IEA electronic annotation

Associated genes (1):
- neurod1 (neuronal differentiation 1): implicated via orthology, IEA based on NEUROD1 (Hsa)
